glycerol-3-phosphate O-acyltransferase activity
Mus musculus, Gene Ontology annotations

Catalysis of the reaction: an acyl-CoA + sn-glycerol 3-phosphate = a 1-acyl-sn-glycero-3-phosphate + CoA.

Identifier: GO:0004366
Parent terms: is a acyltransferase activity, transferring groups other than amino-acyl groups
Aspect: molecular function
Evidence codes: EXP inferred from experiment; IBA biological aspect of ancestor; IDA direct assay; IEA electronic annotation; IMP mutant phenotype; ISO sequence orthology; NAS non-traceable author statement

Genes annotated directly (4):
- Gpam (glycerol-3-phosphate acyltransferase, mitochondrial): enables, IDA PMID:12417724; IMP (part of triglyceride biosynthetic process) PMID:12417724; IDA PMID:15152008; IMP (occurs in hepatocyte; occurs in liver) PMID:16935266; 6 more
- Gpat2 (glycerol-3-phosphate acyltransferase 2, mitochondrial): enables, IDA PMID:14724270; IDA PMID:17689486; EXP PMID:22905194; IEA; 2 more
- Gpat3 (glycerol-3-phosphate acyltransferase 3): enables, IDA PMID:11003606; IDA PMID:17170135; IEA; ISO
- Gpat4 (glycerol-3-phosphate acyltransferase 4): enables, NAS PMID:16449762; IMP PMID:18238778; IEA; ISO
